positive regulation of secretion by cell
Homo sapiens, Harmonizome dataset GO Biological Process Annotations 2025

Any process that activates or increases the frequency, rate or extent of secretion by cell. (Gene Ontology, GO_1903532)

Link: http://amigo.geneontology.org/amigo/term/GO:1903532
Set type: biological process
Association: gene-biological process associations from curated gene annotations
Measurement: association by literature curation

Genes (76):
ABCG1, ACHE, ADAM8, ADAM9, ANG, ANKRD1, ANXA2, APBB1, APBB3, ARF6, ATP13A2, BAIAP3, BGLAP, BMP2, BMP6, CADPS, CADPS2, CD2AP, CD33, CFTR, CLASP1, CLASP2, DNM1L, DTNBP1, EDN1,
EDN3, EXPH5, FGA, FGB, FGG, FRMD4A, GOLPH3, GOLPH3L, GPER1, GPNMB, GPR158, GRK2, IER3IP1, IGF1, IL1A, IL1B, INS, KCNB1, MICU3, MYH10, MYO18A, MYOM1, P2RX4, PLA2G10, PLA2G1B,
PPIA, PPID, RAB27A, RAB27B, RAB2B, RAB3A, RAB5A, RAB9A, RGCC, RUFY4, S100A10, SLC12A2, SNCA, SOX11, STX1A, STX1B, STXBP5, SYTL4, TGFB1, TGFB2, TGFB3, TMED10, TREM2, TTR, UNC13B,
UNC13D
